# ANK2

Organism: Homo sapiens
Source: miEAA, miRTarBase mature

microRNAs (4):
- hsa-miR-122-5p
- hsa-miR-335-5p
- hsa-miR-647
- hsa-miR-877-3p
